obsolete Abnormal heart morphology
Homo sapiens, DisGeNET, all sources

UMLS: C4021866
Class: Anatomical Abnormality

Score 0.1 to 0.3 (12):
- CDC42 (cell division cycle 42)
- CDK8 (cyclin dependent kinase 8)
- FLNC (filamin C)
- KCNQ1 (potassium voltage-gated channel subfamily Q member 1)
- MYH6 (myosin heavy chain 6)
- PTPN11 (protein tyrosine phosphatase non-receptor type 11)
- NR2F2 (nuclear receptor subfamily 2 group F member 2)
- TTPA (alpha tocopherol transfer protein)
- KAT6A (lysine acetyltransferase 6A)
- ZEB2 (zinc finger E-box binding homeobox 2)
- AMMECR1 (AMMECR nuclear protein 1)
- KIDINS220 (kinase D interacting substrate 220)
